BMP signaling in eyelid development
Homo sapiens, Harmonizome dataset WikiPathways Pathways 2024

Link: https://www.wikipathways.org/pathways/WP3927.html
Set type: pathway
Association: protein-pathway associations from curated pathways
Measurement: association by literature curation

Genes (20):
BMP4 DKK2 EGFR FGF10 FGFR2 FOXC1 FOXC2 INHBB JUN MAP3K1 MAPK3 MAPK9 NOTCH1 PITX2 SFRP1 SHH SMAD1 SMAD4 SMAD5 TGFA
